Papillary Serous Endometrial Carcinoma
Homo sapiens, Harmonizome dataset DisGeNET Gene-Disease Associations

Link: https://www.disgenet.org/browser/0/1/0/C0854924
Set type: disease
Association: gene-disease associations curated from genetic association studies
Measurement: genetic association by data aggregation from genome-wide association and other genetic association studies

Genes (58):
AKT1, AURKA, AURKB, AXL, BRCA1, BRCA2, CCND1, CCNE1, CD44, CD46, CD55, CD59, CDC42SE2, CDKN1A, CDKN2A, CHEK2, CLDN3, CLDN4, CRP, DCTN6, DNER, EGF, EGFR, ERBB2, ERGIC2,
ESR1, FBXW7, FOLR1, HES1, IFI27, IGF1R, KDM6B, LSS, MSLN, MUC16, MYC, NEU1, NEURL1, NOTCH1, PDIK1L, PIK3CA, PIK3CB, PIK3CD, PIK3CG, PITX1, PPP2R1A, PRDX2, PSMD9, PTEN, PTPA,
SNCG, STAT1, TACSTD2, TICAM2, TMED7, TMED7-TICAM2, TP53, ZNRD2
